Gene list: Esophageal varices
Species: Homo sapiens
Database: Enrichr library Rare Diseases GeneRIF ARCHS4 Predictions
Set type: genes associated with a disease
Resource: https://www.ncbi.nlm.nih.gov/gene/about-generif

Genes (200):
CTSZ, MMP19, FGB, GJB1, ICAM1, HYAL1, TYMP, SERPIND1, GRINA, SERPINA4, CTSH, NR1H4, IFNGR2, GRN, C8A, SERPINA5, AMBP, G6PC1, PIK3R5, APOC1, TGFBR2, F5, RRBP1, MST1P2, AHSG,
SERPINA3, CTSD, ITIH4, TNFRSF14, CREG1, OGFR, SEC16B, HNF4A, IGFBP1, FGA, MLXIPL, SLC5A9, PFKFB3, NFKB2, SNTB1, SERPINA7, PLG, LILRB4, ZC3H12A, CP, KHNYN, ANG, GPR84, LRG1, CCR5,
ITIH1, SLC38A3, PLAUR, FTCD, FMO5, F11, TM4SF5, ABCC2, PAH, C1QA, SRC, CHMP4B, NINJ1, FGL1, GK, MYO9B, C2, APOA2, SERPINA1, APOH, C5, C3, SPHK1, CTSB, TNIP1,
C1QC, MAT1A, STAB1, ADH6, MAPKAPK2, CXCL16, SLC39A14, SEPHS2, RPS6KA3, APOB, C1RL, GLYCTK, SIRPA, ALB, PXDC1, FURIN, UGT2B7, TF, SLC15A3, HPN, SERPINF2, CPB2, A2M, POR, HEXB,
XXBAC-BPG116M5.17, EHD1, TMEM176A, ALDH4A1, BCL3, ORM1, ITIH2, CFB, IRAK2, RNF19B, SLC43A2, CTSA, SELENOP, OSGIN1, HGD, MGAT1, HPR, CD4, UGT2B10, LAMP1, CHST15, LILRB2, APOL1, IL13RA1, SBNO2,
FGG, SERPINA11, TOM1, APOM, AMPD3, SEMA4G, H6PD, TMBIM1, MST1, ACSL4, RELB, PSAP, IFI30, SAA4, NUCB1, CTDSP1, RAB7B, ANPEP, ASGR1, APOA5, PRODH2, HCK, PLEKHO2, ACSL1, PILRA,
OSCAR, CFI, STK40, F7, EMILIN2, APOC4-APOC2, PCK2, MAN2B1, CD68, NPL, HNMT, FTL, VTN, TCIRG1, LILRB5, TNFRSF1B, GAA, ATRN, CEBPB, TGOLN2, SQOR, SIGLEC1, FCGRT, ASGR2, AGT,
SPSB1, CD14, CSF1R, ABCD1, FLVCR2, TNFAIP2, TICAM1, CYP27A1, ARHGEF10L, TMEM127, ARAP1, ITIH3, AGFG2, ORM2, F2, TPP1, RP11-903H12.5, SLC2A2, A1CF, SLCO2B1, SMLR1, SERPINC1, CIDEB, PROC, C4A
